yolk sac membrane
Drosophila melanogaster, Alliance of Genome Resources curated wild-type expression

Cellular envelope that surrounds the yolk mass in the center of the syncytial blastoderm embryo at the end of blastoderm stage. It contains the yolk granules, yolk cells (vitellophages) and some remnants of egg cytoplasm. At the end of stage 5, the cytoplasm of the yolk sac and the one from peripheral blastoderm cells are connected via wide cytoplasmic bridges.

Identifier: FBbt:00005376
Parent terms: is a extraembryonic structure; is a cell component; part of blastoderm embryo

Genes expressed here (5):
- apolpp (apolipophorin): (embryonic stage 12, immunohistochemistry) PMID:8702812; (embryonic stage 14, immunohistochemistry) PMID:8702812; 1 more
- Ret (Ret oncogene): (early extended germ band stage, RNA in situ) PMID:11158593; (embryonic stage 10, RNA in situ) PMID:11158593; 3 more
- mars (mars): (embryonic stage 5, RNA in situ) PMID:15261830
- PPP1R15 (Protein phosphatase 1 regulatory subunit 15): (embryonic stage 5, RNA in situ) PMID:23418347
- glob1 (globin 1): (embryonic stage 13, RNA in situ) PMID:12048208; (embryonic stage 14, RNA in situ) PMID:12048208; 1 more
